Organism: Canis lupus familiaris
Source: Gene Ontology annotations
Aspect: biological process
Evidence codes: ISS sequence or structural similarity

Genes annotated directly (1):
- PDGFB (platelet derived growth factor subunit B): involved in, ISS

GO term: positive regulation of glomerular filtration
Any process that activates or increases the frequency, rate or extent of glomerular filtration. Glomerular filtration is the process whereby blood is filtered by the glomerulus into the renal tubule.
Identifier: GO:0003104
Parent terms: is a regulation of glomerular filtration; is a positive regulation of multicellular organismal process
Regulates: positively regulates glomerular filtration
